Organism: Candida tropicalis MYA-3404
Source: Gene Ontology annotations
Aspect: biological process
Evidence codes: IEA electronic annotation

Genes annotated directly (1):
- EBP1 (Ebp1p): acts upstream of or within, IEA

Further genes annotated to more specific terms (20):
- ADR1 (DNA-binding transcription factor)
- CTRG_01741 (NRAMP family metal ion transporter)
- CTRG_03653 (ERG2 family protein)
- CTRG_05951 (uncharacterized protein)
- CYB5 (Cyb5p)
- ERG1 (squalene monooxygenase)
- ERG11 (sterol 14-demethylase)
- ERG2 (C-8 sterol isomerase)
- ERG24 (delta(14)-sterol reductase)
- ERG251 (Erg251p)
- ERG26 (sterol-4-alpha-carboxylate 3-dehydrogenase (decarboxylating))
- ERG27 (3-keto-steroid reductase)
- ERG3 (C-5 sterol desaturase)
- ERG6 (sterol 24-C-methyltransferase)
- ERG7 (lanosterol synthase)
- ERG9 (bifunctional farnesyl-diphosphate farnesyltransferase/squalene synthase)
- FLO8 (Flo8p)
- MVD (diphosphomevalonate decarboxylase)
- SLP2 (Slp2p)
- UPC2 (Upc2p)

GO term: steroid metabolic process
The chemical reactions and pathways involving steroids, compounds with a 1,2,cyclopentanoperhydrophenanthrene nucleus.
Identifier: GO:0008202
Synonyms: steroid metabolism
Parent terms: is a lipid metabolic process
Child terms with annotated genes: steroid biosynthetic process (17); sterol metabolic process (20)
